# ankylosing spondylitis

Organism: Rattus norvegicus
Source: Alliance of Genome Resources disease annotations
Evidence codes: IEA electronic annotation

An arthritis that results in inflammation in the joints of the spine and pelvis. The disease has symptom pain, has symptom stiffness in the spine, has symptom stiffness in the neck, has symptom stiffness in the hips, has symptom stiffness in the jaw and has symptom stiffness in the rib cage.

Associated genes (41):
- Ace (angiotensin I converting enzyme): implicated via orthology, IEA based on ACE (Hsa)
- Adipoq (adiponectin, C1Q and collagen domain containing): marker via orthology, IEA based on ADIPOQ (Hsa)
- Ano6 (anoctamin 6): implicated via orthology, IEA based on ANO6 (Hsa)
- Aspn (asporin): implicated via orthology, IEA based on ASPN (Hsa)
- Crp (C-reactive protein): marker via orthology, IEA based on CRP (Hsa)
- Cyp1a1 (cytochrome P450, family 1, subfamily a, polypeptide 1): implicated via orthology, IEA based on CYP1A1 (Hsa)
- Fcgr3a (Fc gamma receptor 3A): marker via orthology, IEA based on FCGR3A (Hsa)
- H2-m10.6l (histocompatibility 2, M region locus 10.6 like): implicated via orthology, IEA based on HLA-B (Hsa)
- Igfbp3 (insulin-like growth factor binding protein 3): marker via orthology, IEA based on IGFBP3 (Hsa)
- Il17a (interleukin 17A): implicated via orthology, IEA based on IL17A (Hsa)
- Il23r (interleukin 23 receptor): implicated via orthology, IEA based on IL23R (Hsa)
- Il6 (interleukin 6): marker via orthology, IEA based on IL6 (Hsa)
- Irak1 (interleukin-1 receptor-associated kinase 1): implicated via orthology, IEA based on IRAK1 (Hsa)
- Jak2 (Janus kinase 2): implicated via orthology, IEA based on JAK2 (Hsa)
- Kdm5a (lysine demethylase 5A): implicated via orthology, IEA based on KDM5A (Hsa)
- Mthfr (methylenetetrahydrofolate reductase): implicated via orthology, IEA based on MTHFR (Hsa)
- Pgf (placental growth factor): marker via orthology, IEA based on PGF (Hsa)
- Psmb9 (proteasome 20S subunit beta 9): implicated via orthology, IEA based on PSMB9 (Hsa)
- Ptger4 (prostaglandin E receptor 4): implicated via orthology, IEA based on PTGER4 (Hsa)
- RT1-A1 (RT1 class Ia, locus A1): implicated via orthology, IEA based on HLA-B (Hsa)
- RT1-A2 (RT1 class Ia, locus A2): implicated via orthology, IEA based on HLA-B (Hsa)
- RT1-B (RT1 class II, locus B): implicated via orthology, IEA based on HLA-DQB1 (Hsa)
- RT1-Ba (RT1 class II, locus Ba): implicated via orthology, IEA based on HLA-DQA1 (Hsa)
- RT1-Bb (RT1 class II, locus Bb): implicated via orthology, IEA based on HLA-DQB1 (Hsa)
- RT1-CE1 (RT1 class I, locus1): implicated via orthology, IEA based on HLA-B (Hsa)
- RT1-CE11 (RT1 class I, locus CE11): implicated via orthology, IEA based on HLA-B (Hsa)
- RT1-CE14 (RT1 class I, locus CE14): implicated via orthology, IEA based on HLA-B (Hsa)
- RT1-CE16 (RT1 class I, locus CE16): implicated via orthology, IEA based on HLA-B (Hsa)
- RT1-CE2 (RT1 class I, locus CE2): implicated via orthology, IEA based on HLA-B (Hsa)
- RT1-Db1 (RT1 class II, locus Db1): implicated via orthology, IEA based on HLA-DRB1 (Hsa)
- RT1-Db2 (RT1 class II, locus Db2): implicated via orthology, IEA based on HLA-DRB1 (Hsa)
- RT1-M10-ps4 (RT1 class I, locus M10, pseudogene 4): implicated via orthology, IEA based on HLA-B (Hsa)
- RT1-M2 (RT1 class Ib, locus M2): implicated via orthology, IEA based on HLA-B (Hsa)
- RT1-S3 (RT1 class Ib, locus S3): implicated via orthology, IEA based on HLA-B (Hsa)
- Tap1 (transporter 1, ATP binding cassette subfamily B member): implicated via orthology, IEA based on TAP1 (Hsa)
- Tap2 (transporter 2, ATP binding cassette subfamily B member): implicated via orthology, IEA based on TAP2 (Hsa)
- Thbd (thrombomodulin): marker via orthology, IEA based on THBD (Hsa)
- Tlr4 (toll-like receptor 4): marker via orthology, IEA based on TLR4 (Hsa)
- Tlr5 (toll-like receptor 5): marker via orthology, IEA based on TLR5 (Hsa)
- Tnfrsf1b (TNF receptor superfamily member 1B): implicated via orthology, IEA based on TNFRSF1B (Hsa)
- Vip (vasoactive intestinal peptide): marker via orthology, IEA based on VIP (Hsa)

Further genes annotated to more specific terms (1):
- B2m (beta-2 microglobulin)

Identifier: DOID:7147
Synonyms: ankylosing spondylarthritides; ankylosing spondylarthritis; ankylosing spondyloarthritides; ankylosing spondyloarthritis; Bechterew's disease; Bechterew Disease
Parent terms: is a autoimmune disease of musculoskeletal system; is a ankylosis; is a primary immunodeficiency disease; is a spondylitis; is a arthritis
Child terms with annotated genes: ankylosing spondylitis 1 (12)
